Organism: Gallus gallus
Source: Gene Ontology annotations
Aspect: biological process
Evidence codes: IEA electronic annotation

Genes annotated directly: involved in, IEA (4):
- PINX1 (PIN2 (TERF1) interacting telomerase inhibitor 1)
- MCRS1 (microspherule protein 1)
- NMD3 (NMD3 ribosome export adaptor)
- TERT (telomerase reverse transcriptase)

GO term: positive regulation of protein localization to nucleolus
Any process that activates or increases the frequency, rate or extent of protein localization to nucleolus.
Identifier: GO:1904751
Synonyms: positive regulation of protein localisation in nucleolus; positive regulation of protein localisation to nucleolus; positive regulation of protein localization in nucleolus; up regulation of protein localisation in nucleolus; up regulation of protein localisation to nucleolus; up regulation of protein localization in nucleolus
Parent terms: is a positive regulation of protein localization to nucleus; is a regulation of protein localization to nucleolus
Regulates: positively regulates protein localization to nucleolus
